Organism: Arabidopsis thaliana
Source: Gene Ontology annotations
Aspect: biological process
Evidence codes: IMP mutant phenotype

Genes annotated directly (1):
- RUL1 (Leucine-rich repeat protein kinase family protein): acts upstream of or within, IMP PMID:21379334

GO term: positive regulation of secondary growth
Any process that activates or increases the frequency, rate or extent of secondary growth.
Identifier: GO:2000605
Parent terms: is a positive regulation of growth; is a regulation of secondary growth
Regulates: positively regulates secondary growth
